Organism: Homo sapiens
Source: Enrichr library ARCHS4 Tissues
Set type: genes most highly and specifically expressed in a cell line or tissue across uniformly processed public RNA-seq samples
Resource: http://amp.pharm.mssm.edu/archs4

Genes (2315):
TMX2P1, QRFP, KRT15, PHB1P12, ZNF784, PLA2G3, PGF, ECM1, GPR153, PTCHD3P1, OR2C3, SACK1A, KRT8P19, KCTD15, IRX1, IL20RB, H3C13, SHROOM3, AVEN, GIPC1, PPL, MAOA, KRT23, PTHLH, CTSV,
MROH6, BCL11B, HTR7, BCAR1, SLC2A9, PSORS1C2, FOXL2, TRIP6, CNTN1, CYP27B1, SPINK7, KIF20A, AGKP1, EGFR, PPP1R14C, TMEM158, HCAR3, S100A10, MYRFL, FAM167A, SH3RF2, EDARADD, ELOVL4, PAWR, IFT70A,
SH3PXD2B, LSR, NIPAL1, SNPH, ULBP3, GAREM1, PIP4K2C, S100A3, TMEM95, SPR, RGS20, TMED7-TICAM2, WNT9A, DACT2, GALNT18, CLDN4, SLC27A4, RELL2, C1QTNF1, CNFN, PLA2G4E, ZBTB45P2, WNT6, YES1, ZNF768,
PPP2R5B, SNCG, CLEC2A, MAB21L4, SLC7A5, GPX2, STON2, WNT3A, AJAP1, RPS6KA4, TUFT1, MATCAP2, RBBP8, DEPDC7, ZBTB47, PPP1R3C, RRAD, ULBP1, PDGFB, COXFA4L2, HMSD, RAPGEF3, ZNF777, TRPV6, SIX5,
CLDN7, TUSC3, PRR15, GRHL2, BNIP3P8, KCTD1, H2BC9, VSNL1, SNX24, H2AC13, WNT7B, PLA2G2F, KRT8P47, SLC25A39P1, S100P, CGN, CKS1BP3, IER3, BMS1P7, KIF7, THEM5, CSPG4P10, CKMT1A, TMEM54, SYT8,
PLS3, FBXO2, ZSCAN20, TICAM1, CHST15, KRT38, XG, RPSAP52, SERPINE2, TRAF4, GPR87, RAET1E, OR10A3, SNX18P7, TRIM7, CT62, RAB11FIP5, SQOR, SCARA3, IPPK, MIA, SNX16, SMIM13, STEAP3, SORD2P,
ESRP1, H3C14, SLC4A11, VEGFA, KRT14, NUP62CL, PLB1, PADI3, GNRHR, H4C13, DMRTA1, TGFBR3L, ETV4, IL17RC, HMGA1P1, CAPN14, GRIP1, ANXA8, LY6G6C, KRT25, FUT3, ENDOU, DDX31, COL4A6, OTOP3,
MYZAP, FETUB, SLC6A9, ALX3, ZFYVE9, RDH12, SERPINE1, SYDE1, RBM17P1, ARHGEF28, MYBPHL, SLC22A3, GNA15, ERRFI1, B3GNT5, FBXL6, ALS2CL, GNL3LP1, IL33R, HDAC11, HBEGF, EPB41L4B, HAS3, CIMAP2, TWIST2,
ANLN, PTPN21, DUSP9, TBL1Y, ASPM, CCL27, ZNF367, IGSF9B, MSLN, KRT17P1, PRRG1, AMOTL1, DHCR24, HOXA2, SULT1E1, SLC2A3P4, H4C1, CIDEA, RPL5P13, BAIAP2, PCDHGC5, HOXA7, H2AC12, TMEM238L, SLC22A13,
WFDC5, TXNRD3, TRIM29, H3C3, REP15, CWH43, RNF103-CHMP3, SLURP1, ZNF444P1, CIAO2AP2, H2BC7, SESN2, NMU, SGPP1, H2BC4, ZNF503, HNRNPA1P25, TNNI3, UGT1A4, MT1E, CDCA4, VANGL2, CFAP58, P3H2, TINAGL1,
SPINK5, KCNIP3, GLTPP1, FRMD6, BCL9L, KLF4, ARID3C, PSG9, TMEM61, KRT18P3, CDKN2A, ENTR1P1, GCLC, INKA1, TRIM17, NUDT12, PXDC1, KRT8P46, NOD2, SULT2B1, HOXD9, TMCC3, KRT8P48, EVC, NRADDP,
SYCE1L, ASPRV1, CSF2, LIMA1, FRAS1, IL1RAP, CTAGE8, H2BP1, PIGCP1, HES4, HMGA2, THBS1, WNT5B, ERF, H4C4, BDKRB1, PPAN-P2RY11, GJB3, EPPK1, ANKDD1B, PKMYT1, PTPRR, PCBP4, MAP3K6, PMAIP1,
NALF2, BMP1, SAA2, PTK7, TSPAN17, RHBDL1, PRSS16, GPRIN1, SULF2, OR10AB1P, KRT6B, RNF144B, TGM4, NXN, MLF2, NAB2, FANCE, FAM187A, RNF223, EHF, CXCL11, DDIT4, CD109, BBC3, WBP1LP2,
PLEKHG3, ANXA1, LARP6, AAGAB, KRT84, KLHDC9, MACC1, BARX2, CIB2, PRDM1, HCAR2, CTXN1, TENM2, STAC, EMB, MYO1D, NOXO1, DUOXA2, ENDOG, LHX5, SLC34A3, MIPEP, MFSD2A, CEP55, BICDL2,
HMGB3P14, ERICH2, NHLH2, SLC44A3, MREG, IRX3, KRT78, FAM131C, LGALS9C, EFEMP1, NEDD8-MDP1, H4C11, SRY, SLC16A13, ENKD1, PDF, TIPARP, CAMSAP3, SPRY4, FSCN1, OPLAH, SH3BP5L, CDHR1, SLAMF9, RPL7L1P12,
PVR, SLFNL1, HES1, TMEM253, APCDD1L, ZNF572, EIF4A1, MPP3, MAPK15, GDF15, NLRP10, FAT1, ZNF697, EFNB2, GUCY2D, PPP4R4, MEX3C, ZNF860, DNAI3, TNPO1P2, C2CD4C, JAG2, IRX4, H3C12, YRDC,
GPR39, CUL9, IGFBP6, KRT27, ANGPTL4, EFNA3, INPP4B, CHRNA9, UGT1A6, S1PR5, PROC, OR7E2P, SACK1C, OR10AC1, NUDT11, OXSR1, IFFO2, TP53I3, SLC20A2, DOCK1, DLX2, VGLL1, NUTM2D, TMEM125, PAK6,
NUAK1, IGFL2, GRHL1, LYPD6, SERPINB3, METTL21AP1, CBLC, GALE, GRB7, GPR37, DSG4, IER5L, PRSS8, NUDT4P2, PDLIM4, SPRTN, RIMBP3C, LCE5A, SOCS6, ANXA2, ATAD3A, RND3, PCDHGB5, LRIG3, GOLGA2P10,
MRC2, TUBB8P1, MROH2A, CYP39A1, PCSK9, FAM89A, KRABD1, TNFAIP1, ALOX15B, CEL, COL17A1, CAV2, DUOX2, HMMR, DYRK3, GJA1P1, KLC2, SLC6A15, YAP1, STK26, PLEKHG6, KLHL11, BICD2, AHNAK, SLC52A2,
ISL1, CLUH, CCDC150P1, RASSF10, MET, LGALS9B, EN1, CCDC78, VSIG8, EXPH5, H2BC12, RTN4R, ZNF805, H3C11, ANKS6, CCT7P1, MMP13, GAS2L2, CASKIN2, KRT87P, CENPA, AADACL2, DCBLD2, HOXC6, ABCA12,
CTDSPL, ZBED6, PSG6, ZNF282, ST13P20, AK8, BIVM-ERCC5, ITGB6, PTPN14, TPST1, MARCO, SAA4, SFN, RIN1, MICF, PITX2, FOXC1, MDFI, CRABP2, TRIP10, RELL1, DOCK9, MYH16, ACTL10, EPHB4,
LARP1P1, DNAJB2, KHNYN, CLDN16, IL37, TATDN2P2, SLC33A2, FHOD3, TGM3, YOD1, ESRP2, SACK1G, CYP2W1, DUX4L50, PRR9, ZNF710, KRT8P14, SPTBN2, HS3ST2, KRT7, SCNN1A, TLL1, PGLYRP3, ATG101, CAPN8,
THAP10, INHA, BDKRB2, LHB, FERMT1, SH3GLB2, PLEKHG5, CYSRT1, ZNF35, BCAM, OCRL, GJD3, GALNT14, SLC22A15, PLXNB3, CLXN, IGFL3, HNRNPA1P27, TOR4A, SMPD2, NCCRP1, BMS1P3, GOLGA7B, PACSIN3, ELFN2,
LYPD5, RHOD, MT1L, RIBC1, NUTM2A, ENDOD1, KLK10, BLID, ZXDB, MTCL1, TM4SF1, TMEM171, CCDC89, RAET1L, DQX1, H2AC14, H2BC17, TSLP, EXT1, IZUMO4, ELF4, ZNF460, ELOVL7, CASP14, MYO1B,
DUSP5, ITGA6, LRP11, EPHA2, CTF2P, BNIP3P39, ANO9, KRT79, KRT8P50, KRT80, TJP2, PFKFB2, HES7, ARHGAP29, OAS3, AQP10, KANK4, CRYBG2, H2BC11, KRT16P6, TAS2R6P, FBLIM1, DRC11, RAB32, SMTN,
CIMAP1B, SMG8, AK4P1, INHBA, PPP1R14B, GLTPD2, PKD1P5, KRT1, CHAC2, SSH3, CYP2C18, KRT16P3, TUBBP5, MAMDC2, FGFBP1, BCL2L2, KRT42P, S100A11P1, IFNE, IGSF3, SMARCD2, PARS2, CASZ1, OSBPL3, S100A2,
SH3TC2, CKMT1B, LMNB2, H1-0, GRPEL2, FOXQ1, SPATA12, LEMD1, TBC1D3D, AREG, OVOL1, GSDME, DDR1, RAD51AP2, AMTN, AMIGO2, TCP11L1, TIMM9P1, RNF224, HK2P1, STEAP1, MMP1, KLK6, CSPG4P11, ALX4,
KRT8, DSG2, LAMB3, MUCL1, PDP1, USP40, HNRNPLP1, KRT19, CTNNBIP1, TMEM86A, KIRREL1, SPRR2F, RAPGEFL1, TTC12, DAPL1, POLR3DP1, SLC4A9, TLCD1, NCKAP5, CTNNAL1, PYCR1, HEPHL1, AGRN, ACTBL2, SOX15,
CD274, IL36B, GSDMC, KLK5, CHAC1, COL16A1, MARCHF4, C1orf74, ABHD16B, RPL4P6, NET1, SERPINB2, TGM1, PWWP2B, DMKN, DKK1, PLD2, CYB5R2, CAPNS2, OACYLP, CNOT6LP1, ICAM5, ABCG2, ARHGAP23, BZW1P1,
FAM3C2P, ADORA2BP1, NDFIP2, ARHGAP40, FXYD3, CDS1, WNT4, TNNI2, PTPRF, G0S2, TEAD4, GPRC5D, NRG1, SACK1H, URGCP-MRPS24, PSAPL1, CST6, SRGAP2D, CARD18, KLK1, BMAL2, AKR1C2, KPRP, ZNF436, IGSF22,
SERPINB8, ENTPD3, DSC1, PLA2G4F, H2AC9P, MANSC4, MUC16, MCC, ZNHIT2, CYP4F12, NUDT8, IGSF9, GEMIN8P4, RBM17P2, FRRS1, OAS2, ANO4, CAVIN3, NTF4, C1orf116, SLPI, CPEB2, TMPRSS13, PSG4, EBAG9P1,
FST, TP53TG5, SLC2A4RG, DSE, MFAP5, CCDC74B, PTGES, PIK3C2G, MSANTD3, PKP3, DCT, OR1F1, TRBV6-9, RNF217, ISM1, ESRRA, LAMC1, FLG, AOX1, FRMD5, ARHGAP39, ERVFRD-3, NBEAL2, ST3GAL4, ANXA8L1,
CCDC3, RARG, SACK1D, NDRG1, COMTD1, TRIM47, PRR5-ARHGAP8, RNF25, PSG3, FTLP14, MGAT4B, COPZ2, LY6D, HCG4, CYP2S1, CYP51A1P1, MAL2, ADAM21, PALMD, VSTM5, SH2D4A, ATF3, LGALS7B, EIF4BP6, ARHGEF4,
ZNF732, FDPSP2, SEC14L2, ZNF365, TYMP, PC, EVI5L, GAS2L1, FGF11, L1CAM, FN1, BTG4, OASL, EMP1, SOCS5P4, CLTCL1, GPR75, CDH26, NOTCH1, MRM1, ZNF304, TSNAX-DISC1, PHLDB2, POGLUT2, MYCL,
TMPPE, CPA4, ZC3H12A, KDF1, RAET1G, ISG15, PGAM1P11, ZNF598, COL22A1, PUSL1, TMEM63B, FKBPL, RHOV, HSFX1, B9D1, MELTF, ANKRD18B, ASPG, ETHE1, TAF4B, SPSB1, HES2, NPAS1, FAM86JP, KRT4,
RASSF7, PLEC, MARK3P1, MSLNL, DKK3, MMP10, NCF2, MPRIPP1, LURAP1L, DSCAM, SBSN, HSPB1P1, SOST, BLOC1S5-TXNDC5, H2AC20, CYP4F22, KIFC3, SCD, KCTD9, HOXC11, SLC12A4, MROH3P, SPINT1, TMPRSS11F, NLRP3P1,
LPAR5, HOMER1, TMEM117, AIF1L, COL7A1, TFAP2C, PPP2R2C, AJUBA, SLC22A14, AOC2, SENP3, YWHAZP3, KRT6A, ARHGAP42, SOWAHC, ZMYND19, NCS1, SIAH2, KRT19P1, DEPDC1, AFG2B, CALML3, GATA3, CLCF1, LYNX1,
ADGRF1, SOX7, RAPGEF5, PSG1, SLC10A5, RPL7AP10, SLC27A6, A2ML1, THSD1, KRT9, FAM86B2, PSAT1, PGM2, RAB23, SH2D5, WLS, KRT12, KREMEN2, ADAM15, TRIB3, CLIC3, RNF128, CDK7, MAP7, NXPH4,
ZSCAN31, ANXA9, IL20, LLGL2, ADCY9, ADAM8, SDC1, ZNF112, CIMAP1C, TYRO3P, DHX32, USP35, PLK2, NOC2LP1, RHCG, MMP3, RNF39, DUSP14, IL1RN, TNFAIP3, CHMP4C, TNFSF18, ADTRP, CSF3, SDR42E1,
B3GNT9, RPL23AP64, ZNF408, ANKRD35, VAV2, KRTAP4-12, MYO1C, CYB5R1, PI4K2A, ZDHHC5, NIBAN2, PCDHGA12, MSX2, PSORS1C1, SNX12, SLC28A3, INO80B, COL4A2, CD9, TPST2P1, GALNT5, CTBP2P8, SDR16C5, CDC34, ITPR3,
PDCD1LG2, ARHGAP10, RBBP8NL, SPRR3, GOLGA2P7, IGFN1, TMEM184A, SLC49A4, IL22RA1, BCL2L2-PABPN1, ADAMTSL5, LORICRIN, GAS6, IFI27, SERPINB10, BMP6, RAET1K, DENND2C, ECM2, CCN1, SPRR1B, PLXNB2, SLC31A2, SLC25A52, KRT33B,
CTAGE15, DNASE1L2, EPHX3, ANKRD22, BNIP3P5, SNRPGP15, MMP9, UNC5B, UPP1, CYP26B1, VTCN1, MOGS, ZNF416, ANKRD30BL, MAP3K9, WFDC12, CEP170B, NUTM2G, UPK1B, HOXA6, S100A8, KIFC2, S100A7, PALM2AKAP2, STARD5,
PRRG4, PSG8, SPMAP2, SATL1, DNAAF19, KLK11, IRX5, EFNA4, NHSL3, CCK, CARD10, BEND3P3, SRC, LY6K, PKP2, SOWAHB, CARD17P, ZBTB7B, TLCD3A, HYAL3, ACSS2, TRIM31, CCNO, TCN1, ACE2,
UBTD1, PMS2P9, TEX12, ISL2, PARD3, ASS1, CALB2, ZNF79, EPAS1, PROSER2, NPY4R, PERP, H2AC16, PEX10, CAV1, TMPRSS11A, SPESP1, CHADL, HRAS, DUSP5P1, HOXA5, CDR2L, ZC3H12C, B3GNT3, KRT16,
PHKA1, PYGL, IL18R1, ZNF699, PSMD10P1, ZSCAN23, TMEM154, SDR9C7, SLC4A3, POP1, CDH1, NKX2-8, RIPK4, IRF7, DYNLT4, SYBU, TRBV29OR9-2, EPHB3, SGMS2, PPM1J, MMP15, CORO6, FBXW4P1, SSC4D, CEACAMP10,
NECTIN1, HOXC12, ARRDC4, HMGA1P8, ZSCAN12P1, ADAT3, FAM110C, H3C7, PHLDB3, EGR3, IMMP1LP1, TPBG, TEAD1, PROB1, SLC25A6P5, BMP2, KHSRPP1, TNFSF9, CLIP4, KLC3, CDC50B, NR2F6, MAPKBP1, TMPRSS7, WWC1,
PTPN13, KCNU1, KCTD11, GM2A, SH3D19, ARTN, SEPTIN10, KIF16B, PNLIPRP3, KIF12, FDXR, SP6, KIF26A, INCENP, SRXN1, CA12, SUGCT, H2BC3, GRAMD2A, MEIOSIN, PSCA, SERPINA9, SAA1, LYPD6B, FAM218A,
JOSD2, IL13RA2, KRT17, ANXA3, ZNF205, TMEM191A, XKRX, PCDHGB4, KCNS3, CFAP57, ZNRF2, TPT1P5, THBS2, SMO, VWA2, MFAP3L, H4C5, MYOF, HSF2BP, SLC19A2, LAD1, IER5, ADCK5, FAM25G, PLCXD2,
TRMT61A, TSSK1B, PCNPP3, PLEK2, IFT70B, HKDC1, SH3BP4, PCDH7, H3C8, SLC9C1, MACROH2A2, DLX3, BCL2L10, CSTA, ZFP57, ALDH1A3, RHBDF1, DLX5, MARK2P8, RTN4RL1, KIAA0040, TPRG1, PNLDC1, NT5C1B, PANX1,
SLC67A1-AS, LIMK2, FOSL1, ADORA2B, IL17RE, TMEM198, MCIDAS, NKPD1, MTAPP2, MYH15, LIPG, ADIRF, SLC6A2, FAAH2, CDA, FKBP1B, PLCH2, ZBTB7C, CTAGE4, TFPI2, PLCD1, SNX33, TUBB6, OSR2, TCHH,
CA9, MSMB, FBN2, UPK2, KIAA1549L, STC2, AGR2, DOLK, TMEM139, ZNF812P, SERPINB7, PKP1, MOB3C, TNS4, AKAP3, CEBPB, CFAP144P2, DIRC3, ARHGAP8, SEMA4B, SLC2A12, PLAC1, EPGN, TACSTD2, CD164L2,
ST6GALNAC5, TMEM132A, ADAM9, TENT5B, HOXC8, CDC25A, BIK, CLDN8, SHB, MVK, TREX2, FBF1, ZBTB6, FLRT3, CAMSAP2, BNC1, ARHGEF34P, TTLL11, SLX9, IRGC, KIF1C, TNRC18P1, ELL2, CCDC71L, TNC,
ELOVL3, SLC7A4, KRT5, LRATD2, IFNL1, TMEM265, ACKR3, EREG, KRT17P3, TANC1, TMEM45B, LMNA, LGALS7, KRT17P6, UBE2CP2, THAP12P3, P2RY2, GPC1, PI4K2B, SLC6A11, NFKBIL1, CYP2D8P, RAG1, DLL1, UBE2FP3,
UNGP3, CGB7, HOXC4, MMP14, TMEM200A, TJP1, DYNC2I2, NT5E, PLXNA1, DOK7, ARHGEF18, COL4A5, HOXA11, KITLG, FBXW10B, KPNA7, PLEKHF2, H2AC4, OR5BA1P, FZD6, SLC35A2, PRB2, SACK1F, FZD8, STK17A,
GALNT3, SLC9A2, AMMECR1, GJB6, NPBWR1, ADGRF2P, TMPRSS11D, ADGRF4, AKR7A2P1, CHODL, ROS1, CPTP, COL12A1, LRRC42, ZPLD1, CLDN1, VN1R80P, GAPDHP22, CRYBG3, BAIAP2L1, JUP, CERS3, NETO1, CAMK1G, GADD45A,
SH3BP1, BCRP8, KLK14, S100A13, GCOM1, PHACTR2P1, OR7E91P, KIF24, ATG12P2, KLHL17, IFNLR1, TBC1D2, MNMIP1, FADD, AVPI1, CTAGE9, PPP1R13L, HOXA10, PRKCI, FAM27E3, FANK1, TNPO1P3, PTK6, FCRLB, EXT2,
ANO1, DAPP1, ITGA3, IL1A, CCND1, MALL, TRPV4, GKN1, RBM43P1, DSG3, CFAP53, OSMR, ABTB2, KDM1B, ADGRG6, AEN, PBK, KIF13A, IL1B, LIPN, TMEM217, PLEKHA8, CELSR2, ZNF311, ADGRL2,
SAA2-SAA4, SYT14P1, SPATA18, FBXO39, PADI1, F11R, GPR156, JADE3, SHROOM2, H2BP2, TGFB2, BAMBI, IGF2BP3, JPH2, DDI2, DAPK3, KRT32, RP9P, DNAAF3, NGFR, ABHD17C, POLR2MP1, ARSI, BTBD16, LIF,
MKRN2OS, TP63, HR, SLITRK6, GADD45B, NECTIN4, RPL29P14, S100A16, MBOAT2, KRT3, B3GNT8, EVPLL, UGT1A8, VSIG10L, KRT17P4, GNAI1, FGF19, OR7E62P, LAMC2, TOM1L1, C7orf57, XDH, ADRB2, KRT13, CCDC190,
KCNG1, SREBF1, PTPN3, OTX1, DSC2, KRT16P2, ACTN4, IGKV1OR-2, DKK4, GTF2H4, GAPDHS, PCDHGB7, HMGN1P3, H2BC5, MEX3D, USP43, HOXC5, CHPF, SPRR2A, H2BC12L, AP1S1, EFL1, CDH16, GAST, H2BC13,
PTPRK, TNFRSF21, MB21D2, PRRG2, LNX2, NT5DC4, CD177, BTC, RTKN, PSG5, ARRDC1, RHOQP1, KLK8, STYK1, KRT17P2, GPRIN2, MACROD1, EPN3, ZBTB45P1, CCNA1, MAPK6P3, PAOX, CPA6, SLC10A6, PPIC,
CEP72, MARVELD1, C2CD4D, ATP10D, KRT75, LTB4R2, TFAP2A, ARL14, TPMTP2, LGALSL, HOXC9, BNIP3P4, PERM1, SCX, TFCP2L1, KRT8P38, CDC20, OVCH2, FOXL1, FEM1B, PLEKHF1, NPY4R2, SPINK6, ARHGEF5, CDC42EP3P1,
SCDP1, RAB7B, KRT89P, N4BP3, PRR7, ALDH3B2, BUD13P1, GSDMA, FNDC11, CYP2J2, OR10Y1P, GALR2, CPS1, LRATD1, ST14, CSNK2A3, SLC1A5, KLHL29, CCDC68, MRGPRX3, CTU1, ELL3, KRT31, MAFK, TDRD7,
KCNS1, ASAP2, KCTD14, TMEM51, RACGAP1, KRT71, CDCP1, KCTD4, KRT86, ALG1L1P, KRT18, GRID2IP, FIBCD1, LIPM, KCTD17, CLP1, OR7E122P, TAS2R5, SLC26A9, EVPL, DUSP4, KRT10, PYDC1, PPP1R26, TRIM62,
FAM187B2P, FDPSP7, EIF3EP1, LSM3P4, ZG16B, IL20RA, F12, GJA5, TINCR, FSTL3, CSPG4, KRT74, SERPINB12, ZNF214, TWF1, SLC35F3, DEFB1, DLX1, IFNK, SLK, GPR151, EFNA1, PYGB, ALOX12B, ECHDC3,
FAM81A, SLC39A2, DOHH, LAMA5, DBIL5P, SLC9A3, SPATA2L, CCDC71, PAX9, CYP2AB1P, TWF1P1, TRIM6-TRIM34, KCNK7, C1QL4, HYAL2, ANKRD31, PHYHIP, BFSP1, GNG12, METRN, PARD6G, TCEA1P4, CLCA3P, ITGAV, ZXDA,
IL36RN, TMEM102, S100A9, H2AC21, MELK, EPS8L1, NPM2, HOXC10, SCNN1B, SLC10A3, OR5E1P, GJA3, QRFPR, THBD, TRIM16, POF1B, IFNWP19, CDKN2B, ZNF204P, MSMO1, PLPP6, SERPINB5, TCF20, SCEL, H3C10,
CGB5, UBE2FP1, ZNF587P1, KLK4, GPD2, KCTD5, ASAH2, CDC42BPG, HSBP1L1, PI3, FZD10, LARGE2, DAB2IP, GLTP, ARHGAP23P1, DTX2P1, NPM3, PHLDA3, NCKAP1, INAVA, BTBD10, IFIH1, PCDH1, ARSJ, GJA1,
RAB27B, MXRA5, CAVIN1, BORCS6, RNF169, KCNK1, MST1R, SLCO4A1, AQP3, SPTBN5, H2BC14, PPP1R3D, CYTH3, TMEM190, KRT81, RAF1P1, NAGS, JAG1, NBL1, PRB1, ZNF219, ADAMTS6, B4GALT2, HNRNPA1P33, FLNB,
BOK, MT1P1, BLNK, CDH3, RRAS, CBX4, FOXD1, ZNF628, POU3F1, TMBIM1, HELZ2, PGLYRP4, CYGB, FOXE1, ARHGAP32, SPAG1, GARIN5A, ADAMTS15, HTRA1, MATN4, HS3ST6, RRAS2, OR6A2, KRTDAP, SLC5A1,
ZNF658B, PTPRU, ALDH3A1, FBXO28, EPHA1, ZBED2, H2AC18, STARD13, EVA1A, MTHFD1L, ETNK2, GPR176, SEPTIN8, PKD1P1, PROM2, CCDC87, PMEL, MTMR11, DSG1, ZNF324B, SH3PXD2A, GREB1L, PAX8, TMEM79, NACC1,
H2BC8, PRSS22, SIK1, LRP5, LGALS3, KLF5, RAB38, ALOXE3, ARHGEF37, H2AC7, LRRC37A15P, ZNF750, GRAMD2B, ULBP2, MICALL2, KIFC1, ZNF75BP, ZNF736P9Y, XKR6, GRHL3, VWA1, ZNF488, PRR15L, GJB5, KRT223P,
EDN2, MOB2, TNFRSF10B, IPO7P2, IL1R2, MID2, SCRIB, CASP1P2, TRPV3, TTK, MESP2, CD24, ADM, GCSAM, GPNMB, TMEM187, F2RL1, SNX7, SEMA3F, IL36G, STK16, SERPINB13, FAT2, NHS, BAG3,
CLPB, DCST1, BPIFC, FAM86EP, HRNR, SERPINB4, LPAR3, FOXO3B, PORCN, ADAD2, HLA-G, FGD6, ID1, ZNF749, MN1, IRF6, ARAP2, HOXA1, CHST3, CNOT12, ANKFN1, SLC25A47P1, RETSAT, CRACDL, H2AC8,
SLC25A15, OR2A7, CDH4, LIPK, A4GALT, SCN4B, SACK1B, NIPAL4, JMJD7, TAS1R3, PSG7, IL33, HOXD8, TRL-AAG2-3, NEK11, BAK1, RAB25, OTOP2, LRRC1, EDAR, STBD1, UCN2, TSPAN9, ABHD5, CYP4B1,
STEAP1B, DVL1, AKR1B10, FKBP9, ZW10, PTPN20CP, PTGS2, PIEZO1, IGFBP3, GCNT1P3, CDCA2, GJA9, PLAU, LCE2A, GNRH1, ELMO3, H3C2, CENPB, PHLDA1, TEAD3, ZNF229, ST13P11, RNF225, TIGD2, IL11,
TPSP2, VIPR1, RNASE8, IGF2BP2, TENM3, ANXA2P2, RRP9, SRMS, KRT8P21, NRARP, NAP1L4P1, ZNF185, CCL20, H1-5, CNTNAP3P2, ASS1P12, H4C6, UFSP1, LDHAL6B, IL1RAPL2, TDRP, KIAA1217, VANGL1, KRT8P9, IMPG1,
VDR, CYP1A1, ITGA2, HERC6, FGFR3, TNFRSF10A, RNASE7, SOX9, ST6GALNAC2, PRSS12, BUB1B-PAK6, ENPP7P4, FGFR2, CHRNG, FNDC4, B4GALNT3, TAS2R3, MAJIN, HSPA12A, TMEM87B, KRT2, KLHL25, DLX4, RASSF9, CDC42EP5,
IL18, TP53AIP1, DDX60, EPS8L2, ACTRT3, CXCL1, CCDC74A, GBP6, KRT34, KRT8P18, WNT7A, METTL27, GJC2, HAL, LMTK3, SDCBP2, SLC38A5, NOP9, HTR1B, MMRN2, AZGP1, NKX1-2, LYPD3, ZNF787, GJB4,
BBOX1, MMP20, ACER2, KLK12, HOMER3, ABCC2, HOXA3, REEP4, SMIM2, ANKRD2, TMEM40, SLC13A3, HOXC13, H2BC18, MSL3B, ATP8B1, HOOK1, SERPINA12, AHNAK2, ARL4D, ADH7, CFAP144, PLEKHN1, LGR4, IGLV5-52,
TNFRSF12A, PEX11G, DUS2, KRT39, CDH24, LRRC8A, MYC, RHBDL2, DYNLRB2, MINK1, FJX1, PROCR, IGFL1P1, EXOC6B, HSD17B8, MARK1, OCA2, MAPK11, AZGP1P1, PCK2, WFDC10B, OVOL2, BCAR3, CEBPD, EFNB1,
ACP4, SPRR2D, PLXNB1, POU2F3, AP1M2, TUBAL3, IRS1, TSPAN1, MBOAT1, GABRE, PAQR4, ANXA2P1, MYH14, THSD4, DHCR7, DNAL4, TAX1BP3, EDNRA, CNTF, BACE2, HS1BP3, H4C2, KRT16P1, ZNF57, H2BC6,
B4GALNT4, NUTM2E, EVC2, FASN, BYSL, PCDHGA11, ESPN, MPZL2, ZDHHC1, TH, DOK4, ATP12A, RASIP1, PPFIA3, CRYBB3, H4C8, CLIC4, ALDH4A1, KLHL31, GNRHR2P1, SCAND3, HYAL1, SLC7A1, ISCA1P4, SEMA7A,
KBTBD11-OT1, PLCB3, BAIAP2L2, RPTN, SACK1E, LRRC75B, SLC6A10P, ADAMTS1, KRT8P31, NCR3LG1, SMCO2, NTN3, ACP7, FKBP9P1, SDC4, HCG4B, KRTAP2-3, ZNF355P, ARHGEF35, PLA2G4A, IL36R, TCFL5, LRRN4, KRT8P3, CCNE1,
SRPX, KRABD3, MYO1E, LRRC8E, MICALL1, SNRPCP19, FAM27B, S100A7A, CRB3, BTF3L4P1, AFAP1L1, DHDH, MUC15, ITGB4, KLK7, PLXNA2, STRN, ITPKC, TGFBI, SLC25A43, CYP24A1, BBS12, SLC25A10, LCN2, LACC1,
TBX3, TNFRSF6B, DST, UGT1A7, H4C14, SNAI2, OTUD1, NUDT4B, TNNT1, PLLP, PINX1, KLK13, RGS17P1, KRT18P12, CNKSR1, SFRP1, TUBA4A, CDSN, OR10A6, PCED1CP, CA2, CITED4, PITPNM3, TMOD3, VEGFC,
DUSP7, H3P4, LAMA3, ARHGEF16, SERINC2, TGFA, GPRC5A, EHD2, UAP1, CALR4P, CBARP, TMPRSS11E, HASPIN, E2F7, ITPRID2, PDZK1IP1, ENTPD7, DSP, KCTD9P4, IVL, KRTCAP3, MYO5B, KRT24, DUOX1, ME1,
MMP28, H3C6, FOXN1, PRNP, PPP1R1C, EIF4HP1, OSBPL10, FLG2, CDKN1A, PLAC8L1, NHLRC1, AK3P5, SLC2A1, ZMYND15, ERVFRD-1, LRRC73, IKZF2, EFS, SMG1P6, CEACAM6, FHIP1A, SLC7A5P1, CCDC85C, SYT7, KLHL13,
NWD2, H2AC25, PEDS1-UBE2V1, AMOTL2, UPK3B, TGM5, PTPN20, HPS6, ARHGEF19, MICAL2, TMPRSS11GP, DUOXA1, RTTN, ZNF165, SPHK1, TICRR, TNK1, IFNL3, SMURF1, SCGB1A1, CCNB3, LYPD2, NLRX1, IQCH, CAMK2N1,
OR2AO1P, SEMA3C, PLCD3, BNIPL, KRT40, ATP2C2, PTGFRN, RTEL1-TNFRSF6B, H3C15, MBD2, IL24, GPSM2, UBE2Q2P16, CDC42EP1, TSSK5P, CYP4F23P, MVD, EPO, HIP1R, ZNF300P1, PRSS3, OSCP1, KRT77, CDH13, STAP2,
ABCC11, HOXA9, EDN1, CPNE7, KLRG2, NGF, ZNF524, SLC35F2, PCDHGB3, TPD52L1, AKR1E2, PLAAT2, CLCA2, CALD1, TMEM238, SLC30A1, ATP8A2P2, IRX2, FAM25BP, WNT10A, FOLR3, MTFR1, JPH1, IL31RA, HS6ST2,
CLTRN, GJB2, AFAP1L2, TYR, SIX4, ENTPD2, ENTR1, MISP, FBXL19, PRKCZ, STX19, KLF16, CLTB, H3C1, CAPG, CADM4, SLC6A14, OTUB2, SPACA4, RNF43, USH1G, POLR3G, FAM169A, SAMD9, RPSAP41,
H2BC10, ANKRD65, HSPB8, CLCA4, TP73, MPZL3, ANKK1, HES5, CNGA1, DLK2, CPLANE2, TYRP1, PHLDA2, CEBPA, SPTSSB

Set: KERATINOCYTE
